Relations of Homo sapiens IRF4 in curated interaction databases, through Pathway Commons

IRF4 interacts with ARID1A (IntAct/BioGRID) [PMID 35140242]; ARID1B (IntAct/BioGRID) [PMID 35140242]; ARID2 (IntAct/BioGRID) [PMID 35140242]; ATXN1 (IntAct/BioGRID) [PMID 35140242]; ATXN1L (IntAct/BioGRID) [PMID 35140242]; BATF (IntAct/BioGRID) [PMID 20211142]; BCL6 (BioGRID/HPRD) [PMID 10601358, 11342629]; BCL7A (IntAct/BioGRID) [PMID 35140242]; BCOR (IntAct/BioGRID) [PMID 27505670, 35140242]; BRD7 (IntAct/BioGRID) [PMID 35140242]; CARM1 (IntAct/BioGRID) [PMID 21903422]; CBL (BioGRID) [PMID 34775495]; CBX8 (IntAct) [PMID 27505670]; CHD7 (IntAct/BioGRID) [PMID 35140242]; CIC (IntAct/BioGRID) [PMID 35140242]; CUL5 (IntAct) [PMID 21145461]; DPF1 (IntAct/BioGRID) [PMID 35140242]; DPF2 (IntAct/BioGRID) [PMID 35140242]; E2F6 (IntAct/BioGRID) [PMID 35140242]; ELP1 (IntAct/BioGRID) [PMID 21903422]; EP300 (IntAct/BioGRID) [PMID 35140242]; ETV7 (IntAct/BioGRID) [PMID 20211142]; FBRS (IntAct/BioGRID) [PMID 35140242]; FKBP4 (BioGRID/HPRD) [PMID 10714679]; FLOT2 (IntAct/BioGRID) [PMID 35140242].
IRF4 interacts with FOXP4 (IntAct/BioGRID) [PMID 35140242]; GIPC2 (IntAct/BioGRID) [PMID 32296183]; HOXB13 (IntAct/BioGRID) [PMID 20211142]; HOXC11 (IntAct/BioGRID) [PMID 20211142]; IFI27 (IntAct) [PMID 22427340]; IRAK1 (IntAct/BioGRID) [PMID 21903422]; KDM2B (IntAct/BioGRID) [PMID 35140242]; KDM6A (IntAct/BioGRID) [PMID 35140242]; KMT2C (IntAct/BioGRID) [PMID 35140242]; KMT2D (IntAct/BioGRID) [PMID 35140242]; LDB1 (IntAct/BioGRID) [PMID 35140242]; MEF2D (IntAct/BioGRID) [PMID 35140242]; MNX1 (IntAct/BioGRID) [PMID 35140242]; MYD88 (BioGRID/HPRD) [PMID 16236719, 24670424]; NCOA3 (IntAct/BioGRID) [PMID 35140242]; NCOR2 (IntAct/BioGRID) [PMID 35140242]; NFATC2 (BioGRID/HPRD) [PMID 11956291]; NFIA (IntAct/BioGRID) [PMID 35140242]; NIPBL (IntAct/BioGRID) [PMID 35140242]; NKX2-5 (IntAct/BioGRID) [PMID 35140242]; OFD1 (IntAct/BioGRID) [PMID 35140242]; OTUD1 (BioGRID) [PMID 30100102]; PAXIP1 (IntAct/BioGRID) [PMID 35140242]; PBRM1 (IntAct/BioGRID) [PMID 35140242]; PCGF1 (IntAct/BioGRID) [PMID 35140242].
IRF4 interacts with PEG10 (IntAct/BioGRID) [PMID 21903422]; PRDM1 (HPRD) [PMID 11342629]; PROX1 (IntAct/BioGRID) [PMID 20211142]; PRR12 (IntAct/BioGRID) [PMID 35140242]; PRRC2B (IntAct/BioGRID) [PMID 21903422]; PYGO2 (IntAct/BioGRID) [PMID 35140242]; RIPK2 (BioGRID) [PMID 24670424]; ROCK2 (IntAct) [PMID 30413785]; SATB1 (IntAct/BioGRID) [PMID 35140242]; SATB2 (IntAct/BioGRID) [PMID 35140242]; SMARCA2 (IntAct/BioGRID) [PMID 35140242]; SMARCD1 (IntAct/BioGRID) [PMID 35140242]; SPI1 (BioGRID/HPRD) [PMID 10022840, 12372320]; SPIB (IntAct/HPRD) [PMID 10196196, 20211142]; SS18 (IntAct/BioGRID) [PMID 35140242]; SSBP1 (IntAct/BioGRID) [PMID 35140242]; SSBP3 (IntAct/BioGRID) [PMID 35140242]; SSX2 (BioGRID) [PMID 35140242]; SSX2B (BioGRID) [PMID 35140242]; STAT3 (IntAct) [PMID 30413785]; STAT6 (BioGRID/HPRD) [PMID 10601358, 11342629]; TCF20 (IntAct/BioGRID) [PMID 35140242]; TLE1 (IntAct/BioGRID) [PMID 35140242]; TLE5 (IntAct/BioGRID) [PMID 35140242]; TLK2 (IntAct/BioGRID) [PMID 21903422].
IRF4 interacts with TOP1 (BioGRID) [PMID 12549820]; TRAF2 (IntAct/BioGRID/HPRD) [PMID 16189514]; TRAF6 (BioGRID) [PMID 24670424]; TSEN54 (IntAct/BioGRID) [PMID 32296183]; USP4 (BioGRID) [PMID 28791349]; VPS35 (IntAct/BioGRID) [PMID 21903422]; YTHDC2 (IntAct/BioGRID) [PMID 21903422]; ZMIZ2 (IntAct/BioGRID) [PMID 35140242]; ZNF608 (IntAct/BioGRID) [PMID 35140242]; ZNF609 (IntAct/BioGRID) [PMID 35140242].